# ZNF587 (zinc finger protein 587)

Organism: Homo sapiens
Source: ChEA3 tissue library, ovary
Content: genes co-expressed with the factor in samples of this tissue

Co-expressed genes (300):
MPV17L, ZNF8, ZNF154, SLC35E3, CYP3A5, ZNF264, ZNF397, MDM4, RILPL2, CA5A, PEAK1, BTBD7P1, ATP9B, FTO, AGO3, FRK, WDPCP, GTF2IRD2, RASEF, TMEM212, ATAD3C, TMEM45A, ZNF101, ZNF445, PCSK7,
MORC4, CYSLTR1, ZNF713, FAM221A, TSLIG3C, KPNA5, ZNF26, ZNF814, ODF2L, MTRFR, ZBTB8A, TBC1D8B, FAM241A, CACNA1D, CACNA1A, CDKL5, SZT2, ZNF766, ZNF844, ZNF785, GABPB2, ZNF483, ZBTB8B, ORAI2, HELB,
ZNF66, LRRC57, ADAMTSL3, ZBTB25, SPIB, NOPCHAP1, METTL2B, TRMT9B, NPIPB4, ZNF506, CFAP54, CFLAR, GK5, RP11-286N22.8, RP11-124L9.2, NEDD4, ZNF382, ZNF527, C4orf36, LAIR1, SULT1B1, GYG2P1, MORN3, TOGARAM2, SCD5,
GDPGP1, ZNF665, SSTR2, IFT172, PEX26, PLEKHA3, ZNF556, PSD4, TMEM106A, SAG, NCKAP1L, PCDHB1, ADGRD2, GSG1, RNF125, TCTN1, HLA-DQA1, TRIM72, IL12RB1, ASB3, RP11-648O15.1, ZNF273, RPAP2, ZNF726, KLRD1,
DMAC2L, ORC4, LRMDA, LRRC69, PCDHGA6, PECAM1, SLFN5, FSIP2, TMEM182, MED28, ASTN2, HNRNPA1P54, NDUFV3, ZC3H8, SH2D3A, OLA1P3, ZC3H11D, ADAM32, SLC24A4, ZNF674, KIAA1217, MSH5, FAM227A, TAF8, PCDHA4,
SCUBE2, MAP4K1, SFT2D2, ACOT11, ZNF554, CUL9, HLA-V, NANOG, ZNF776, ZNF557, TRIM22, CCDC125, PCNX2, ZNF605, XPNPEP3, ZNF490, ZNF37BP, RPS6KA5, WHAMMP3, CCDC90B, RP11-307A17.2, DPPA4, ZNF471, FBXL18, USP33,
DACT3, PCDH11Y, C2orf92, NUGGC, ZNF772, PLXDC1, AP4S1, MRPS17P1, ZNF321P, CNR2, USHBP1, ZNF891, TIPE3, KLHL6, CASP10, CCDC122, P2RX5-TAX1BP3, CRLF3, AL353898.1, ZNF284, CLN5, FAM228B, HYCC2, AC073065.3, STAT2,
RPS6P20, MARVELD2, PGPEP1, RASGRP3, RP11-153M7.3, SLC38A6, TSPAN10, GPR82, KIR3DX1, CFAP70, SCAI, ZNF280D, SPDYE16, PLEKHM1P1, ALG11, UNC80, CYB5R5, OR7E94P, ZNF417, IGSF6, SLC1A6, MIPOL1, ABCC9, BLOC1S6, HINFP,
RP11-169L17.3, RPP14, INTU, GSN, ATXN3, TNFRSF13C, NPFFR1, C17orf75, ZNF551, DOCK8, FGF13, SLC71A3P, TMEM266, ZPR1, RGMA, ZNF460, AP1M1, POU2AF1, THEMIS, CFAP69, SPATA21, ZNF225, SEPTIN7P2, ZSCAN30, PGBD4,
ZNF805, PNPLA1, SLC2A5, SLC37A2, UBOX5, RAD51D, CHST12, NIBAN3, ZNF969P, NOTCH4, ZNF302, AC019109.1, MAB21L3, NCALD, PRELP, KLLN, POLR1HASP, TIGD1, EFHC1, ACAP1, AC110926.4, LRRD1, SHOX, ADCY2, ZBTB37,
GNRHR2, DAPK2, TRIM38, OPHN1, MEFV, GPM6A, ZSCAN5A, FNDC1, ATP1B4, TRAPPC2, CFAP251, HOOK3, KCNE4, SLFN12L, KIAA1328, CEP43, WDR31, SFI1, RCSD1, TMEM192, ZNF426, KCNB1, PTCH2, ZKSCAN3, TMC8,
ASPA, CLEC2D, IFNAR2, MAPKAPK5, DDX25, FEM1A, CHRNA7, PIAS2, ACTR3C, ZNF789, SP100, VSTM4, RIPOR2, ZNF670-ZNF695, HIF3A, ZNF793, PLEKHO1, P2RX7, PSG2, SLC14A2, SLC15A1, POU5F2, MED15P9, SPACA9, CHGB
